GO term: regulation of melanin biosynthetic process
Species: Gallus gallus
Database: Gene Ontology annotations
Description: Any process that alters the frequency, rate or extent of the chemical reactions and pathways resulting in the formation of melanin.
Identifier: GO:0048021
Synonyms: regulation of melanin anabolism; regulation of melanin biosynthesis; regulation of melanin formation; regulation of melanin synthesis
Parent terms: is a regulation of secondary metabolite biosynthetic process
Regulates: regulates melanin biosynthetic process
Child terms with annotated genes: negative regulation of melanin biosynthetic process (3); positive regulation of melanin biosynthetic process (7)
Aspect: biological process
Evidence codes: IBA biological aspect of ancestor; IEA electronic annotation

Genes annotated directly (2):
- MFSD12 (major facilitator superfamily domain containing 12): involved in, IBA; IEA
- CTNS (cystinosin, lysosomal cystine transporter): involved in, IEA

Further genes annotated to more specific terms (8):
- ATP7A (ATPase, Cu++ transporting, alpha polypeptide)
- MC1R (melanocortin 1 receptor)
- PMEL (premelanosome protein)
- RAPGEF2 (Rap guanine nucleotide exchange factor 2)
- ASIP (agouti signaling protein)
- TYRP1 (tyrosinase related protein 1)
- GIPC1 (GIPC PDZ domain containing family member 1)
- ZEB2 (zinc finger E-box binding homeobox 2)
